Organism: Sus scrofa
Source: Gene Ontology annotations
Aspect: cellular component
Evidence codes: IBA biological aspect of ancestor; IEA electronic annotation

Genes annotated directly (2):
- RIC1 (RIC1 homolog, RAB6A GEF complex partner 1): part of, IEA; IBA
- RGP1 (RGP1 homolog, RAB6A GEF complex partner 1): part of, IBA; IEA

GO term: Ric1-Rgp1 guanyl-nucleotide exchange factor complex
A protein complex that acts as a nucleotide exchange factor for the GTPase Ypt6p, and is required for fusion of endosome-derived vesicles with the Golgi.
Identifier: GO:0034066
Parent terms: is a guanyl-nucleotide exchange factor complex; part of Golgi apparatus
